# lissencephaly 9 with complex brainstem malformation

Organism: Rattus norvegicus
Source: Alliance of Genome Resources disease annotations
Evidence codes: IEA electronic annotation

A lissencephaly characterized by global developmental delay, impaired intellectual development with poor or absent speech, pachygyria, lissencephaly, and malformation of the brainstem that has material basis in heterozygous mutation in the MACF1 gene on chromosome 1p34.3.

Associated genes (1):
- Macf1 (microtubule-actin crosslinking factor 1): implicated via orthology, IEA based on MACF1 (Hsa)

Identifier: DOID:0112228
Synonyms: LIS9; lissencephaly 9; lissencephaly with brainstem hypoplasia; lissencephaly with decussation defect; posterior-predominant lissencephaly-broad flat pons and medulla-midline crossing defects syndrome; spectraplakinopathy type I
Parent terms: is a lissencephaly; is a autosomal dominant disease
